# GOBP_TISSUE_MIGRATION

Organism: Homo sapiens
Source: MSigDB 2026.2.Hs, GO biological process

tissue migration

Members (91):
ANLN, INSL3, MAPRE2, LRG1, CORO1C, IFNG, MIR130A, CAPN7, TGFB2, TESK1, ARF6, ADIPOR1, RTN4, EPPK1, TACSTD2, HBEGF, HDAC6, MCC, MAP4K4, TAC1, ADAM9, PPM1F, CTSH, PFN2, SASH1,
KANK2, RAB25, ACTA2, IQSEC1, KANK1, GLIPR2, FAT2, KIT, FERMT1, ACTA1, HAS2, TMIGD1, MARVELD3, SMAD4, SRC, MACF1, PTPRG, FGF7, DAB2IP, IL4, PTK2, EPB41L4B, PFN1, CLASP2, PKN2,
MIR222, KRT16, DOCK5, MIR221, PKN3, ZEB2, NANOS1, EVL, PTPN23, PTPRR, MTOR, MMP9, ACTC1, CLASP1, SOX9, GRHL2, CD63, DUSP10, PTEN, KRT2, ROCK1, MIR379, BMPR2, TACR1, ITGA2,
DOCK1, ENPP2, OCLN, PLCG2, PLCG1, ACTG2, DAAM2, PRKCE, ARSB, FGF10, VIL1, HIF1A, RAB11A, RREB1, APELA, PKN1

Exact source: GO:0090130
